Organism: Homo sapiens
Source: Rat Genome Database disease ontology annotations
Evidence codes: IAGP association of genotype and phenotype

Genes annotated directly (2):
- PKD2 (polycystin 2, transient receptor potential cation channel): IAGP from ClinVar PMID:25741868
- HLA-A (major histocompatibility complex, class I, A): susceptibility, IAGP PMID:28734234

Further genes annotated to more specific terms (27):
CCL2, CHI3L1, CRP, CSF2, DLL1, ELN, FBN1, FCGR2A, FCGR3A, FCGR3B, HLA-DRB1, IFNG, IL17A, IL18, IL21R, IL4, INA, ITGAM, JAG1, MBL2, MFGE8, MMP2, MMP9, MYH11, PTPN22,
SELP, TLR4

Disease: central nervous system vasculitis
A vasculitis that is characterized by inflammation of blood vessel walls in the brain or spine.
Identifier: DOID:525
Synonyms: central nervous system angiitis; cerebral angiitis; cerebral vasculitis; CNS Vasculitis; granulomatous arteritis; postzoster arteritis
Parent terms: is a autoimmune disease of the nervous system; is a cerebrovascular disease; is a vasculitis
Child terms with annotated genes: temporal arteritis (23); Lupus Vasculitis, Central Nervous System (5)
